Organism: Mus musculus
Source: Enrichr library ChEA 2022
Set type: target genes near binding peaks of a transcription factor in ChIP experiments
Resource: https://maayanlab.cloud/chea3/

Genes (534):
Abca3, Abce1, Abhd13, Acaa2, Acad10, Acbd4, Acp1, Actb, Actn4, Actr3, Agbl5, Aifm1, Akap1, Alas1, Aldh16a1, Alg5, Alg8, Alkbh5, Anapc10, Ang, Ankrd26, Ankrd37, Ap1g1, Ap3b1, Apc,
Arf1, Arhgdia, Arid1a, Arih1, Arl5a, Arl8b, Armc6, Arpc1a, Arpc2, Ascc1, Ash1l, Atf4, Atg10, Atp6v0d1, Atxn3, Aurka, Azi2, B3galnt2, B4galt7, Banp, Bbs2, Bcas2, Bcl2l1, Bdnf, Bfar,
Bpnt1, Braf, Brap, Brd2, Btg1, C1d, Cacybp, Cage1, Camk2d, Capza2, Carf, Casp2, Cbx5, Cby1, Cc2d1b, Ccdc110, Ccdc127, Ccdc47, Ccdc57, Ccdc59, Ccdc91, Ccdc92, Ccdc93, Ccny, Cdc50a,
Cdkn1a, Cdt1, Cebpd, Cep250, Cep78, Cfdp1, Chd9, Cherp, Chmp2a, Chmp7, Ciapin1, Cisd1, Cited2, Clk4, Clptm1l, Clpx, Cog2, Cog6, Cops7b, Cops8, Coq2, Coq9, Cpsf1, Crtc1, Cse1l,
Csk, Csnk1a1, Cstf1, Ctbp1, Ctdspl2, Ctnna3, Cul4a, D2hgdh, Dcp1a, Dctn5, Dcun1d2, Ddhd2, Ddit4, Ddx10, Ddx42, Ddx56, Dffb, Dap3, Dlgap4, Dnaja3, Dph3, Dsn1, Dtwd1, Dtx4, Dusp1,
Dync1li1, E2f6, Echdc1, Egf, Ehmt1, Eid1, Eif1, Eif3e, Eif4a2, Eif5a, Eif5b, Elf1, Entpd6, Epc1, Ergic3, Erlin2, Esco1, Esrra, Exoc2, Exosc8, Ext2, Fadd, Fastkd3, Fau, Fbxo11,
Fbxo42, Fbxo5, Fbxo9, Fbxw11, Fgfr1op2, Fignl1, Fkbp1a, Fnbp4, Fndc3a, Fsd1l, Fut8, G0s2, Gfod2, Ggnbp2, Glud1, Cycs, Gmcl1, Gnb1l, Gne, Gnl3, Golga1, Golga7, Got2, Gpbp1l1, Gpr19,
Gtf2a1, Gtf2f2, Gtf3c1, Gtpbp10, Hdac2, Hdlbp, Heatr3, Heatr5b, Herc4, Hibadh, Hmgn1, Hnrnpa1, Hnrnpl, Hnrnpu, Hp1bp3, Hsp90aa1, Hspa12a, Hspa5, Dap, Ighmbp2, Ilf2, Immt, Ing1, Insr, Ints10,
Ints2, Ints3, Ipmk, Ipo9, Iqcc, Irak2, Irs2, Isca1, Jmjd4, Kif5b, Kifc1, Klhdc4, Kpna1, Kpna2, Kpnb1, Kras, Leng8, Lig4, Lrp2bp, Lsm11, Lsm2, Lsm7, Ltbp2, Mageb3, Man1b1,
Map1lc3b, Mapkap1, Mbd1, Mbtps1, Mcat, Mcm4, Mcoln1, Mcph1, Mcrs1, Med23, Mef2b, Mfsd1, Mfsd11, Mga, Mkks, Mknk1, Mllt3, Mmaa, Mocs2, Mok, Morc3, Morf4l1, Mrpl15, Mrpl17, Mrpl21,
Mrpl32, Mrpl39, Mrpl44, Mrpl45, Mrpl49, Mrpl54, Mrpl9, Mrps18b, Mrps23, Mrps24, Mrrf, Msra, Mtch2, Mtg1, Mtrr, Mvd, Mycbp, Myt1, Nabp1, Nadk, Nanp, Nat10, Ncapd3, Ncor1, Ndel1,
Ndrg3, Ndufb10, Ndufs6, Nek4, Nfat5, Nrf1, Nol7, Nr1d2, Nr3c1, Sf1, Nsl1, Nsmce4a, Nup50, Odc1, Opa1, Oxnad1, P4ha1, P4hb, Paip2, Palb2, Pam, Pag1, Park7, Parp6, Pbrm1,
Pcbp1, Pccb, Pcgf1, Pcid2, Pcmt1, Pcmtd2, Pdgfra, Pdia5, Pds5b, Pex3, Pfn1, Pgam1, Pgrmc2, Phf12, Phospho1, Pigp, Pink1, Pitpnb, Pkd2l2, Pkmyt1, Plcb1, Plekha8, Plekhg2, Plk1, Pola2,
Polg, Polg2, Polh, Polr2b, Polr2e, Polr2h, Polr2j, Polr3e, Polrmt, Pomt1, Pop7, Ppil4, Ppp1r10, Ppp1r12a, Ppp3ca, Preb, Prkdc, Prmt2, Prmt5, Prpf3, Prpf39, Psma2, Psmb2, Pstk, Pten,
Ptk2, Ptma, Ptpru, Rab10, Rab12, Rab18, Rab32, Rab33b, Rab35, Rabep1, Rad21, Rad23a, Rad51ap1, Raf1, Ranbp1, Ranbp2, Ranbp3, Rap1gds1, Rap2a, Rap2b, Rapgef6, Rasal2, Rbak, Rbm17, Rbm18,
Rev1, Rfxank, Riok1, Rmi1, Rmnd1, Rnase4, Rnf139, Rnf149, Rnf38, Rnf8, Rock1, Ropn1l, Rpl14, Rpl27, Rpl38, Rps6kb1, Rpusd4, Rraga, Rtn3, Runx2, Rwdd1, Rxrb, Sacm1l, Sae1, Samhd1,
Sap18, Sdcbp, Sdccag8, Sdha, Senp3, Sesn1, Setd4, Wbp4, Sft2d3, Sgms1, Sgo1, Sh3yl1, Shprh, Slc10a7, Slc35b3, Slc39a10, Slc39a7, Slc9d1, Smad4, Smarca4, Smarcc1, Smyd3, Snap23, Snx14, Socs4,
Sod2, Sp3, Specc1l, Spg7, Spop, Sppl2b, Srfbp1, Srrm1, Ssh2, Stag1, Stim2, Strn3, Stx12, Stx16, Stx7, Sumf2, Sumo2, Supt3, Sys1, Tatdn3, Tax1bp1, Tbc1d7, Tbk1, Tbl1xr1, Tbpl1,
Tdrd7, Tead1, Tex2, Tfg, Thoc1, Tia1, Tinf2, Tle1, Tm9sf2, Tmbim4, Tmed3, Tmed4, Tmem106b, Tmem106c, Tmem11, Tmem131, Tob1, Tomm20, Tomm7, Top2b, Trap1, Trim23, Trim32, Tsga10, Tsnax,
Ttc9c, Ttyh2, Tuba1b, Tubd1, Tubg1, Txnl4a, Ubb, Ubc, Ube2g1, Ube2i, Ulk2, Upf1, Uqcrc1, Usp10, Usp37, Usp8, Vapb, Vdac3, Vegfa, Vps13a, Vps13c, Vps26b, Wbp2, Wdfy2, Wdhd1,
Wdr12, Wdr4, Wdr43, Wdr70, Wdsub1, Wipf2, Wipi2, Wrn, Wwox, Wwp1, Xpa, Xpo5, Xrcc2, Xtbd1, Yars2, Yeats4, Yipf2, Ylpm1, Ypel5, Ythdf1, Zbed4, Zbtb41, Zbtb43, Zc3h14, Zc3h15,
Zc3h8, Zcwpw1, Zfand5, Zfp36l2, Zfp638, Zfyve16, Znfx1, Zswim6, Zxdc

Set: PPARG 23326641 ChIP-Seq C3H10T1-2 Mouse
Study: PMID:23326641
